# HOXA13 (homeobox A13)

Organism: Homo sapiens
Source: ChEA3 tissue library, innate immunity
Content: genes co-expressed with the factor in samples of this tissue

Co-expressed genes (300):
HOXA9, HOXA10, HOXC5, RP11-555K2.2, HOXA11, HOXC10, H3C3, RP11-578F21.10, GOLGA8N, BOD1L2, GOLGA8R, GOLGA8M, AC055876.1, BMI1, GLO1, HOXC4, ERLIN1, ADGRA2, H3C2, RP11-12A20.6, CLEC2A, UROC1, H2BC13, CLEC2B, CAB39L,
GFI1, IRX3, MYB, PDK1, MCIDAS, RP11-382B18.5, RP11-578F21.13, CTSG, LYST, PDCD6IPP2, H2BC17, HOXA3, PPARGC1A, PDYN, RAB44, H2AC13, GOLGA8J, CYP11B1, NDUFB4P6, RNF220, AC159540.14, COX8C, H3C10, UHRF2P1, KRT18P60,
CCDC136, ANKRD27, H2AC11, FDFT1, AFF2, CTD-2566J3.2, MEIS1, ANKRD28, H2BC7, SETDB2, PRTG, ZNHIT1P1, RP11-162G10.1, H3C15, H3C14, H2BC11, ANKRD30BL, PRB4, HOXC6, S100P, TMEM247, RP11-815J4.6, H2BC5, VCX3A, CCDC144A,
MKRN5P, CLTCL1, COMMD3, ANKRD36C, ZNF318, H3C7, MYCBP2, CCDC144BP, CCDC15, RP11-134N8.2, SLC25A12, H4C11, CEP152, CUL7, PAQR6, TSC22D3, OR52B4, SLC26A9, SNRPGP14, NXF3, GOLGA8Q, ACKR5, RP3-431A14.4, ACP4, H2AC17,
LL0XNC01-73E8.1, ARHGAP11A, H2AC21, MRPL42P6, AZU1, DENND3, AL590762.10, PRB2, STAR, MAP7D3, GALK2, HOXA6, TAX1BP1, RPL23AP17, UNC79, ATP8B4, RAB37, SOHLH2, H2AC4, CTB-52I2.4, USP32P1, H2BC4, TMC3, KIZ, RP11-578F21.6,
CTD-2540L5.9, RP11-632K20.7, RLIM, ACSS1, VPS13A, KIF28P, CUL9, DHCR7, NKTR, ARHGAP8, HERC2P9, UBR2, STRCP1, MST1, SPAG6, H4C2, STK35, ANKRD36, LMO1, KLC4, FBXO9, MSRB3, PHF3, RP11-332E19.1, FBXO10,
H2AC12, AC104058.1, RP11-534P19.1, HPS4, ATP8B3, CTD-2010I16.1, FAM27E3, H2BC14, GML, RP11-30B1.1, FLI1, ESYT2, LINC03040, TLN2, SUGP2, RP11-777B9.5, EIF4E3, LAMP5, VPS13C, CEP192, TGM5, MYSM1, ZNF33BP1, CICP4, SLC15A2,
RP11-75A9.3, NSMAF, ARIH1, SORL1, FANCB, SNRPEP9, TRPM7, PIWIL4, INSR, MAPK12, TIGD1, RP11-568G11.4, ZBED6, TNN, STARD9, PRB3, EDEM3, SRSF11, CDCA7L, ZDHHC20P1, ELOA3P, CREB3L2, RNF39, DIAPH2, TAF1,
KBTBD11, RP11-403E24.1, AK2, RAB27B, CTC-432M15.3, NBPF9, PTAR1, H2BC3, KCNJ13, VCX, SMAD3, SYCP2, RP11-12A20.4, H2BC21, DCST2, WHAMMP2, MST1P2, MSH5, STXBP5L, SHPRH, GOLGA8O, NRXN3, FOXN4, MTR, H4C8,
OLA1, SMC1B, KLRF2, NT5DC3, PRSS37, GOLGA8S, CCDC14, ARMH1, MID1IP1, STAG2, H4C9, RPS12P31, ZC3H11A, DLX1, RP11-1023L17.2, XK, H4C5, BNIP3P42, CCNG1, DNM1P46, PHACTR3, ZNF518A, SLC17A9, ALDH18A1, RP11-219A15.1,
USP48, TPP2, GOLGA2P3Y, TBC1D20, PDS5A, RP11-439E19.6, GPR79P, QTGAL, AL590762.11, PPP3R1, IRF2BP2, HERC1, TPX2, DTWD1, CST7, PHKA2, RP4-814D15.1, HERC2, AC018712.2, ZNF133, DDX3P1, ACSS2, AC079448.1, H1-2, H3C13,
ICE2, ANAPC1, HMBOX1, DYNC1I2, L3MBTL1, H2BC9, RP11-329J18.4, RUSF1, RBM44, RFX7, UPF3B, RPL4, VPS8, RP11-312P21.2, PXK, IDI1, ELOA3BP, C1QTNF8, RP11-226E21.4, ZNF101P2, SHOC1, NBAS, UBR5, SNRK, RNF24
